# Distal myopathy Markesbery-Griggs type

Organism: Homo sapiens
Source: Enrichr library Rare Diseases AutoRIF Gene Lists
Set type: genes associated with a disease
Resource: https://amp.pharm.mssm.edu/geneshot/

Genes (168):
AARS1, ACADVL, ACE, ACTA1, ADM, ADSS1, AFP, AHNAK, ANO5, ANXA2, AQP4, ARC, ARHGEF1, ATF4, ATF6, ATXN3, BAD, BAG3, BAX, BCL2, BIN1, C2, C9orf72, CA2, CAPN3,
CAPS, CASP3, CAV3, CAVIN1, CBS, CCDC78, CD4, CDA, CDK1, CDK2, CDK5, CFL2, CHMP2B, CIC, CIMAP3, CMAS, CNBP, COIL, COL6A1, COL6A2, COL6A3, CRYAB, CTNS, CTSH, CUL3,
DDC, DMD, DMPK, DNAJB6, DNM2, DUX4, DYSF, EBP, ECEL1, EDA, EGF, ELAVL4, ENO3, ERN1, F3, FAS, FHL1, FKTN, FLNA, FLNC, GAA, GNE, GPT, GYG1, HDAC6,
HGF, HLA-DRB1, HMGCR, HNRNPA1, HNRNPA2B1, HP, HSPA5, HSPB1, HSPB8, IGF1R, KLHL6, LAMA2, LDB3, LMNA, LRRK2, MARS1, MATR3, MBP, MEGF10, MMD, MMD2, MSC, MSN, MTM1, MYBPC1,
MYF5, MYH1, MYH2, MYH3, MYH4, MYH7, MYH8, MYH9, MYOD1, MYOG, MYOT, NCAN, NEB, NFKBIA, NMS, NOTO, NUCLEOLIN, OBSCN, PALM, PAM, PDK1, PLEC, PNPLA2, POLE, POLG,
POR, PRKN, PROM1, PTEN, PYROXD1, RBM45, REN, RET, RHO, RIOX2, RYR1, RYR2, RYR3, SELENON, SEPTIN4, SGCA, SGCG, SLA, SMCHD1, SMN1, SMN2, SMPD1, SPR, SQSTM1, SRI,
TARDBP, TAT, TCAP, TG, TIA1, TLE5, TNC, TNF, TNNI2, TNNT1, TNNT3, TPM2, TPM3, TTN, VCP, VMA21, XBP1, XIAP
